Set: diabetes mellitus, type 2
Species: Homo sapiens
Database: Enrichr library OMIM Expanded
Set type: genes associated with a disease
Resource: http://www.omim.org/downloads

Genes (106):
ADCY1 ADCY2 ADCY5 ADORA2A ADRB2 AHR AIP AKAP13 AKT2 APC ARHGEF4 ARNT AXIN2 BUB1 CAPN10 CAV1 CAV3 CCND1 CDK1 CDKAL1 CDX2 CEBPA CGA CREB1 CREBBP
CRHR1 CSNK2A1 CSNK2A2 CTBP1 CTNNB1 CXCR2 DRD1 DRD2 EGFR ENPP1 EP300 FOS FUS GCGR GCK GIPC1 GNAI2 GNAQ GNAS GPD2 GTF2B HDAC2 HMGA2 HNF1A HNF1B
HNF4A HSP90AA1 IGF1R IGF2BP2 INSR IQGAP1 IRS1 IRS2 JAK1 JAK2 KCNJ11 KPNA2 LHB LHCGR LIPC MAPK8IP1 MEN1 NCOR2 NEUROD1 NFKB1 NHERF1 NIDDM2 NIDDM3 NIDDM4 NR2F1
OPRD1 PAX4 PDX1 PIK3R1 PLAG1 POU2F1 PPARA PPARG PPP2CA PRKACA PTGIR PTK2 PTPN13 PTPRK PTPRU RELA RETN RGS18 SLC2A2 SLC2A4 SLC30A8 SMAD1 STAT3 TCF7L2 TFAP2A
THRA TSHB TSHR UCP3 VIPR1 WFS1
